Organism: Homo sapiens
Source: KEA3, STRING.bind library
Content: physical partners from STRING

Interacting proteins (46):
- STK32C (serine/threonine kinase 32C)
- YWHAZ (tyrosine 3-monooxygenase/tryptophan 5-monooxygenase activation protein zeta)
- IQCB1 (IQ motif containing B1)
- YWHAH (tyrosine 3-monooxygenase/tryptophan 5-monooxygenase activation protein eta)
- PRKAR2A (protein kinase cAMP-dependent type II regulatory subunit alpha)
- ADCY8 (adenylate cyclase 8)
- ADCY1 (adenylate cyclase 1)
- RPS6KB2 (ribosomal protein S6 kinase B2)
- ULK4 (unc-51 like kinase 4)
- PASK (PAS domain containing serine/threonine kinase)
- GLI1 (GLI family zinc finger 1)
- PHLPP2 (PH domain and leucine rich repeat protein phosphatase 2)
- ADCY6 (adenylate cyclase 6)
- GLI3 (GLI family zinc finger 3)
- SGK3 (serum/glucocorticoid regulated kinase family member 3)
- A1BG-AS1 (A1BG antisense RNA 1)
- LRRK2 (leucine rich repeat kinase 2)
- RPS27A (ribosomal protein S27a)
- YWHAQ (tyrosine 3-monooxygenase/tryptophan 5-monooxygenase activation protein theta)
- GSK3B (glycogen synthase kinase 3 beta)
- ADCY4 (adenylate cyclase 4)
- SGK1 (serum/glucocorticoid regulated kinase 1)
- SGK2 (serum/glucocorticoid regulated kinase 2)
- ADCY5 (adenylate cyclase 5)
- GLI2 (GLI family zinc finger 2)
- PRKAR1B (protein kinase cAMP-dependent type I regulatory subunit beta)
- GSK3A (glycogen synthase kinase 3 alpha)
- NEK2 (NIMA related kinase 2)
- PRKAR1A (protein kinase cAMP-dependent type I regulatory subunit alpha)
- NF1 (neurofibromin 1)
- YWHAB (tyrosine 3-monooxygenase/tryptophan 5-monooxygenase activation protein beta)
- YWHAE (tyrosine 3-monooxygenase/tryptophan 5-monooxygenase activation protein epsilon)
- RBX1 (ring-box 1)
- PRKAR2B (protein kinase cAMP-dependent type II regulatory subunit beta)
- CNBD2 (cyclic nucleotide binding domain containing 2)
- ADCY9 (adenylate cyclase 9)
- ADCY3 (adenylate cyclase 3)
- STK32A (serine/threonine kinase 32A)
- AKAP10 (A-kinase anchoring protein 10)
- ADCY2 (adenylate cyclase 2)
- RPS6KB1 (ribosomal protein S6 kinase B1)
- STK32B (serine/threonine kinase 32B)
- YWHAG (tyrosine 3-monooxygenase/tryptophan 5-monooxygenase activation protein gamma)
- ADCY10 (adenylate cyclase 10)
- ADCY7 (adenylate cyclase 7)
- STK36 (serine/threonine kinase 36)

Kinase: PRKX (protein kinase cAMP-dependent X-linked catalytic subunit)
